Organism: Gallus gallus
Source: Gene Ontology annotations
Aspect: molecular function
Evidence codes: IEA electronic annotation

Genes annotated directly (1):
- NAALAD2 (N-acetylated alpha-linked acidic dipeptidase 2): enables, IEA

GO term: N-formylglutamate deformylase activity
Catalysis of the reaction: N-formyl-L-glutamate + H2O = L-glutamate + formate.
Identifier: GO:0050129
Parent terms: is a hydrolase activity, acting on carbon-nitrogen (but not peptide) bonds, in linear amides
